Disease: thyroid dyshormonogenesis 4
Species: Caenorhabditis elegans
Database: Alliance of Genome Resources disease annotations
Description: A familial thyroid dyshormonogenesis that has material basis in homozygous or compound heterozygous mutation in IYD on chromosome 6q25.1.
Identifier: DOID:0112188
Synonyms: congenital hypothyroidism due to dyshormonogenesis 4; deiodinase deficiency; genetic defect in thyroid hormonogenesis 4; iodotyrosine dehalogenase deficiency; IODOTYROSINE DEIODINATION DEFECT; IYD-related condition
Parent terms: is a autosomal recessive disease; is a familial thyroid dyshormonogenesis
Evidence codes: IEA electronic annotation

Associated genes (1):
- sup-18 (Iodotyrosine dehalogenase 1 homolog): implicated via orthology, IEA based on IYD (Hsa)
